acylphosphatase activity
Pseudomonas aeruginosa PAO1, Gene Ontology annotations

Catalysis of the reaction: an acyl phosphate + H2O = a carboxylate + phosphate.

Identifier: GO:0003998
Parent terms: is a pyrophosphatase activity
Aspect: molecular function
Evidence codes: IBA biological aspect of ancestor; IEA electronic annotation

Genes annotated directly (1):
- PA0954 (acylphosphatase): enables, IEA; IBA
